negative regulation of B cell receptor signaling pathway
Bos taurus, Gene Ontology annotations

Any process that stops, prevents, or reduces the frequency, rate or extent of signaling pathways initiated by the cross-linking of an antigen receptor on a B cell.

Identifier: GO:0050859
Synonyms: down regulation of B cell receptor signaling pathway; down-regulation of B cell receptor signaling pathway; downregulation of B cell receptor signaling pathway; negative regulation of B cell receptor signalling pathway; negative regulation of B lymphocyte receptor signaling pathway; negative regulation of B lymphocyte receptor signalling pathway
Parent terms: is a regulation of B cell receptor signaling pathway; is a negative regulation of antigen receptor-mediated signaling pathway
Regulates: negatively regulates B cell receptor signaling pathway
Aspect: biological process
Evidence codes: IBA biological aspect of ancestor; IEA electronic annotation

Genes annotated directly (3):
- CD72 (CD72 molecule): involved in, IBA; IEA
- HMCN2 (hemicentin 2): involved in, IBA
- LPXN (leupaxin): involved in, IBA

Genes annotated directly: involved in, IEA (4):
GPS2, CD5, LYN, FCRL3
